Organism: Caenorhabditis elegans
Source: WormEnrichr library GO Molecular Function GeneRIF Predicted zscore
Set type: genes predicted for the term from their co-expression with genes already linked to it

Genes (200):
aat-3, aex-3, afd-1, ajm-1, alg-1, apa-2, arrd-4, B0198.3, bam-2, bug-1, C06B8.7, C14A11.2, C29H12.6, cam-1, cbp-1, cdh-1, cdh-3, cdh-4, cdh-9, ced-11, ceh-20, ceh-6, cfi-1, chd-3, chd-7,
che-3, chts-1, clec-78, cls-3, cnt-2, coh-1, crb-1, ctbp-1, cutl-26, D2005.6, daf-1, daf-19, daf-3, ddr-1, ddr-2, dep-1, dex-1, dgk-1, dgn-1, din-1, dip-2, dlg-1, dpy-21, dpy-22, dpy-27,
dys-1, ebax-1, efn-4, egl-19, egl-27, egl-30, egl-46, elks-1, ephx-1, exc-7, F07C6.4, F10G8.8, F25F8.1, F26F12.3, F28E10.1, F46H5.4, F47G4.4, F52G3.1, F53B3.3, F54C8.6, fln-2, fmi-1, fmil-1, gap-2, gck-4,
gei-4, gei-8, gogo-1, gpb-1, grdn-1, grk-1, hbl-1, hda-4, hlb-1, hmp-1, hst-3.2, igcm-1, igcm-3, jac-1, jip-1, jmjd-3.1, jnk-1, K09F5.6, K10C3.4, klc-2, lad-2, lam-2, ldb-1, let-526, lgl-1,
lin-14, lin-17, lin-59, lrch-1, lrk-1, lron-11, lrp-2, mab-20, madd-2, magi-1, mapk-15, max-1, mel-11, mig-10, mig-38, mig-39, miz-1, mrck-1, myrf-2, nab-1, ncam-1, nlr-1, nrx-1, nsy-1, osg-1,
par-1, pis-1, plx-1, plx-2, pqn-41, ptp-1, ptp-3, R04E5.8, R09E10.5, rbc-1, rga-2, rga-9, rig-1, rpm-1, sam-10, sax-3, scd-1, sdn-1, set-16, set-19, shn-1, slo-1, sma-1, sma-9, spc-1,
src-1, ssl-1, sup-26, sup-37, syd-1, syd-2, syg-1, syg-2, T28D6.4, tag-278, ten-1, tln-1, toca-1, toe-4, tol-1, ttx-1, ttyh-1, tub-2, unc-10, unc-16, unc-2, unc-33, unc-34, unc-44, unc-5,
unc-51, unc-53, unc-6, unc-70, unc-73, unc-79, vab-1, vab-15, vab-3, vps-50, W03G11.4, wdfy-3, Y39G10AR.11, Y43F8C.3, Y50D7A.8, Y54G2A.26, Y64G10A.7, Y73F8A.5, Y75B8A.6, zag-1, zfh-2, zfp-1, ZK287.1, zoo-1, ztf-6

Set: Rho guanyl-nucleotide exchange factor activity (GO:0005089)
